Phenotype: mesothoracic dorsal trichome
Species: Drosophila melanogaster
Database: FlyBase phenotype annotations (phenotypic class, or the anatomical structure affected)
Description: Any larval dorsal hair (FBbt:00004980) that is part of some mesothoracic segment (FBbt:00000018).
Identifier: FBbt:00002762
Parent terms: is a larval dorsal hair; part of larval mesothoracic segment

Genes whose perturbation gives this phenotype (1):
- f (forked): f<14K> PMID:8244011; f<hd> PMID:8244011; f<36a> PMID:8244011
